Structure: PVR
Species: Caenorhabditis elegans
Database: WormBase anatomy annotations
Description: Neuron class of one asymmetric interneuron, projects along ventral cord to ring, sends process into tail spike.
Identifier: WBbt:0004072
Parent terms: is a interneuron; is a lumbar right ganglion neuron; is a nerve ring neuron

Genes expressed here (40):
- ben-1 (Tubulin beta chain): enriched, WBPaper00061340; WBPaper00061651; WBPaper00065841
- C50F4.6 (Cold-shock protein): enriched, WBPaper00061340; WBPaper00061651
- ceh-14 (LIM/homeobox protein ceh-14): WBPaper00003981; WBPaper00042307; WBPaper00060123; 1 more
- ceh-30 (Homeobox protein ceh-30): WBPaper00060123 | enriched, WBPaper00061340; WBPaper00061651; WBPaper00065841
- ceh-31 (Homeobox protein ceh-31): WBPaper00060123 | enriched, WBPaper00061340; WBPaper00061651; WBPaper00065841
- ceh-39 (Homeobox protein ceh-39): WBPaper00060123 | enriched, WBPaper00061340
- ceh-44 (Homeobox protein cut-like ceh-44): WBPaper00060123 | enriched, WBPaper00061340
- ceh-9 (Homeobox protein ceh-9): uncertain, WBPaper00060815
- crim-1 (Cysteine-rich motor neuron 1 protein;Cysteine-rich motor neuron 1 protein-like): WBPaper00031016 | enriched, WBPaper00061340
- dhc-3 (Dynein Heavy Chain): WBPaper00039784
- dkf-2 (Serine/threonine-protein kinase dkf-2): WBPaper00035080
- dop-3 (Dopamine receptor 3): WBPaper00060815
- eat-4 (Major facilitator superfamily (MFS) profile domain-containing protein;putative vesicular glutamate transporter eat-4): WBPaper00003349; WBPaper00044482; WBPaper00060815 | enriched, WBPaper00061651; WBPaper00065841
- elp-1 (Echinoderm microtubule-associated protein-like elp-1;HELP domain-containing protein): enriched, WBPaper00061340; WBPaper00065841
- exc-7 (RRM domain-containing protein): WBPaper00058767
- F49E2.5 (Nucleolar protein 16;Translation initiation factor IF-2): enriched, WBPaper00061340; WBPaper00061651
- flp-10 (FMRF-Like Peptide): WBPaper00024197 | enriched, WBPaper00061651; WBPaper00065841
- flp-12 (FMRF-Like Peptide): WBPaper00024197
- flp-20 (FMRF-Like Peptide): WBPaper00024197; WBPaper00060815 | enriched, WBPaper00061651; WBPaper00065841
- gab-1 (Gamma-aminobutyric acid receptor subunit beta): WBPaper00050266 | enriched, WBPaper00061651; WBPaper00065841
- hcp-3 (Histone H3-like centromeric protein hcp-3): enriched, WBPaper00061340 | uncertain, WBPaper00005281
- hlh-14 (Helix-loop-helix protein 14): WBPaper00039776 | enriched, WBPaper00061340
- hmg-11 (HMG): enriched, WBPaper00061340; WBPaper00061651
- lad-2 (Ig-like domain-containing protein;Neuroglian): WBPaper00060815
- lgc-37 (Ligand-Gated ion Channel): WBPaper00050266 | enriched, WBPaper00065841
- lgc-57 (Glycine receptor subunit beta-type 4): WBPaper00015370; WBPaper00060815 | enriched, WBPaper00061651; WBPaper00065841
- lin-31 (Protein lin-31): enriched, WBPaper00061340; WBPaper00065841
- lin-41 (Protein lin-41): WBPaper00061922
- mec-12 (Detyrosinated tubulin alpha-3 chain): WBPaper00003414 | enriched, WBPaper00061651; WBPaper00065841
- nhr-83 (pseudo): WBPaper00003754
- nob-1 (Homeobox protein nob-1): WBPaper00060123 | enriched, WBPaper00061340; WBPaper00065841
- ntr-1 (G-protein coupled receptors family 1 profile domain-containing protein;Nematocin receptor 1): uncertain, WBPaper00041684
- ntr-2 (Nematocin receptor 2): WBPaper00041684 | enriched, WBPaper00065841
- oig-1 (Immunoglobulin domain-containing protein oig-1): WBPaper00060815 | enriched, WBPaper00061651; WBPaper00065841
- php-3 (Homeobox protein php-3): WBPaper00060123; WBPaper00062521 | enriched, WBPaper00061340; WBPaper00065841
- pxf-1 (Rap guanine nucleotide exchange factor;Rap guanine nucleotide exchange factor 2): WBPaper00024891
- sre-4 (Serpentine Receptor, class E (Epsilon)): WBPaper00053510 | enriched, WBPaper00061651; WBPaper00065841
- unc-86 (Transcription factor unc-86): WBPaper00001357; WBPaper00060123; WBPaper00060815 | enriched, WBPaper00061340; WBPaper00061651; WBPaper00065841
- Y55B1AR.2 (Flocculation protein FLO11): enriched, WBPaper00061340; WBPaper00061651; WBPaper00065841
- zag-1 (Zinc finger E-box-binding homeobox protein zag-1): WBPaper00055360; WBPaper00060123 | enriched, WBPaper00061340

Genes expressed here: WBPaper00040986 (5):
rbm-26, nhr-68, cdc-5L, myrf-2, elt-6

Genes expressed here: WBPaper00034741 (6):
- inx-13 (Innexin)
- inx-9 (Innexin)
- inx-3 (Innexin-3)
- inx-8 (Innexin-8)
- unc-9 (Innexin;Innexin unc-9)
- che-7 (Innexin)

Genes expressed here: WBPaper00060123 (11):
- ceh-21 (Homeobox protein ceh-21)
- ceh-38 (Homeobox protein ceh-38;One cut domain family member)
- ceh-82 (Homeobox domain-containing protein)
- ceh-88 (Homeobox domain-containing protein)
- ceh-48 (One cut domain family member)
- ceh-58 (Homeobox domain-containing protein)
- ceh-74 (Homeobox domain-containing protein)
- ceh-100 (Homeobox domain-containing protein)
- ceh-18 (Homeobox protein ceh-18;POU domain protein)
- ceh-89 (Homeodomain-only protein)
- ceh-41 (Homeobox domain-containing protein)

Genes expressed here: enriched, WBPaper00061340 (573):
sbds-1, sld-5, orc-1, ect-2, mksr-1, ins-3, asp-4, nono-1, C07A9.9, R07E4.5, rep-1, cec-5, T10F2.2, kbp-1, skr-21, K06H7.7, Y73B3A.18, K03H6.1, rif-1.1, clec-266, C04A11.2, F44F1.6, Y57G11C.46, C40A11.4, catp-1,
R04A9.7, herc-1, K01F9.2, fbxb-70, M01D1.12, mrps-27, gogo-1, attf-4, ttc-5, F13E9.11, nhr-152, fbxb-102, F21D9.1, smrn-1, mzt-1, vhp-1, smu-2, ZK512.1, let-504, wshc-2, dex-1, F49B2.9, unc-24, T28D6.4, brd-1,
him-10, F31F7.2, rbx-2, ZK1098.11, T05H4.11, cdl-1, epg-8, msra-1, ceh-43, K04F10.1, spdl-1, C46C11.4, blos-8, gfi-3, kle-2, ZK1248.19, bub-3, Y17G9B.2, top-2, vps-13A, T16A1.10, cht-1, acr-7, R05D7.3, erh-2,
orc-3, sdz-14, C08F1.6, rabr-1, acox-1.5, R11G1.2, C08F1.10, cutl-29, skn-1, T14G8.2, knl-2, T23C6.4, hil-3, sgo-1, lem-3, Y75B8A.18, ima-1, caap-1, aat-3, Y44A6C.1, atf-2, T05H10.1, Y54F10BM.9, ndua-1, txt-9,
ZK930.6, sas-7, fbxb-54, T07C4.12, ttr-6, Y46G5A.8, cosa-1, hcp-2, fbxc-18, htz-1, spig-12, Y46G5A.18, rig-5, sdz-10, AH9.3, apr-1, sox-2, pcn-1, twk-1, dos-2, fbxb-44, coel-1, cye-1, K08E7.6, sap-49,
K02B12.2, egl-5, T04D1.2, ceh-86, ctf-8, T14A8.2, F54D5.5, Y57G11C.22, sto-1, Y75B7B.1, tdpo-1, ced-11, F45E4.6, snr-3, plr-1, F58F9.1, R53.5, C36B1.14, cutl-20, ify-1, ska-3, ugt-50, F35A5.2, M01B12.4, Y17D7C.6,
thk-1, Y92H12BL.5, fbxb-8, Y22D7AL.7, cst-1, Y37E11AL.2, Y41D4A.3, F43G6.4, hmg-6, K09F6.13, rsa-2, aspm-1, Y51H4A.1, F30F8.5, T25E12.6, lrk-1, Y64G10A.7, gop-1, F39B2.3, R06A10.1, vps-4, tofu-1, col-90, fbxb-100, capg-2,
nhr-133, F40F11.3, ndc-80, clec-144, gyg-2, nssp-75, clc-31, ZC443.4, pri-2, F26F4.8, F23A7.3, K07A1.17, riok-1, meic-1, him-19, B0511.11, D2096.5, oma-2, glc-3, hcp-6, clc-26, F53H1.4, Y110A2AL.4, mdt-8, lbp-3,
sas-5, F54E7.9, nop-1, Y27F2A.8, Y71F9AL.7, npl-4.2, F19G12.3, her-1, wrk-1, ces-2, T04H1.5, unc-39, cox-17, F22E5.20, efl-2, erl-1, Y94H6A.3, klp-19, mom-2, R04B3.2, C42D4.18, C16B8.4, ZK783.7, Y53G8AR.6, ZK632.4,
rbc-1, marc-4, kvs-2, Y39E4B.6, hrpa-1, pes-2.2, F58G1.2, T02G5.15, rme-2, agr-1, fbxb-37, mcm-4, F21D9.11, nhr-147, smc-3, F56D2.5, F20H11.1, che-10, gst-20, rnr-1, Y38E10A.28, nmtn-1, T08B2.11, nhr-125, citk-2,
dnj-18, tpxl-1, Y51H7C.15, hil-2, gtnt-50, dhhc-7, fbxb-105, hcp-1, F46C5.9, C39E9.12, C06E7.4, W01G7.4, Y56A3A.31, hpo-29, Y17G9B.11, aqp-6, kbp-2, ung-1, div-1, hrg-1, tsen-54, E02C12.11, hcp-4, wapl-1, fbxc-19,
C05G5.5, Y43F8C.6, mdss-1, duxl-1, E01G6.2, npp-16, frm-2, skr-19, uroc-1, Y47G6A.31, T23B12.6, sptf-1, nsun-4, cyb-1, smi-1, cec-8, cdk-1, pag-3, lipl-7, tost-1, gnrr-3, gmn-1, mif-4, hst-2, fzy-1,
hsf-1, pipp-4P, ras-1, M60.4, cogc-3, M03B6.4, srh-33, cdk-4, lbp-1, cpf-1, cank-26, H11E01.3, spd-2, vkmt-1, fbxb-45, swsn-4, clec-113, lin-53, F40G9.6, cest-35.2, mec-6, F31E3.6, egl-20, mis-12, F53H4.4,
mig-14, dnc-4, pola-1, C02B10.3, ZK131.11, tba-6, E01G4.5, smc-4, mes-4, ceh-8, rfc-4, fbxb-77, Y17G7B.22, pif-1, fbxb-42, arrd-1, C27A7.5, F13D12.3, idi-1, taf-11.3, F47G4.4, sid-1, ast-1, let-418, ctsa-3.2,
ceh-20, air-2, cest-8, hlh-3, fbxb-41, Y57A10A.8, unc-80, chaf-1, ral-1, C37C3.1, C48B4.3, zmp-5, zyg-8, F19G12.1, bath-38, F48E3.6, cyb-3, K02E7.7, lin-32, ham-1, ccb-2, lect-2, K04G2.12, sre-11, R11G1.7,
bmk-1, K03H1.7, atz-1, D1007.15, inx-10, C03D6.9, fbxb-111, mtm-5, F20D6.5, Y47D3A.1, K04C1.2, ced-4, scc-1, lelo-3, F59E12.15, cdc-25.2, gcna-1, unc-84, sdz-4, B0205.9, fbxb-65, C43D7.8, cpsf-2, rsa-1, F45E1.1,
cyd-1, csc-1, Y23H5A.8, Y39E4B.10, aakg-5, F31E9.6, W04A8.4, mus-81, clec-72, nhl-2, cks-1, EEED8.2, T04F8.9, fbxb-66, rfc-3, K07A1.3, nhr-94, rab-10, F16F9.1, taf-11.1, lron-11, athp-1, enee-1, ctf-18, C06E1.1,
mab-20, cnd-1, tmem-145, helq-1, frm-4, Y69A2AR.28, M110.9, sws-1, air-1, ints-5, ced-8, mtm-10, E01A2.8, trm-2A, R11.4, K10D6.4, C16A3.2, zen-4, C53D5.1, Y71H2B.11, asp-2, hinf-1, cst-2, T27A1.2, F57C9.4,
Y37E3.30, pgm-2, Y45G5AM.7, ttll-12, gtf-2H5, sdz-9, gap-2, psf-3, ZC434.3, srlf-24, shc-2, Y54F10AR.2, tbb-4, F33H2.3, mcm-7, Y23H5A.2, T14G11.1, R03G5.6, mel-28, fig-1, T12B3.3, cdt-1, C24H12.2, mix-1, R10D12.8,
Y37E11AM.2, citk-1, sqt-1, C09G4.4, F55H12.4, Y57G11C.1144, swsn-9, vab-3, tofu-6, cya-1, aqp-7, nssp-59, C52A10.3, jbts-14, K01A2.4, igcm-3, wee-1.3, rcq-5, pri-1, pup-2, fbxb-18, mom-5, grsp-3, swm-1, W08A12.3,
lin-35, Y71F9AL.6, unc-61, T14F9.2, R07E4.3, col-12, ttc-7, bub-1, elof-1, hmg-1.1, col-111, dig-1, fbxa-167, F16B4.5, W05H9.2, lst-5, F35B3.7, VW02B12L.2, W04A8.1, R02D5.1, ncam-1, flh-2, fnip-2, T07F12.2, set-1,
his-24, C24H11.5, uev-1, F19B10.1, C37C3.9, lin-17, mps-2, R02F2.1, knl-3, C11H1.5, hmg-1.2, ztf-11, cav-1, C39B5.2, spp-18, T28D9.1, C50F2.2, F52H2.15, ulp-3, pold-2, rba-1, zyg-1, zak-1, dyf-7, gpch-1,
sem-5, srr-1, gpb-2, plk-1, T04G9.6, ins-2, rde-8, E04D5.4, skpt-1, cdh-12, toe-2, F14F7.5, fbxb-10, C24H12.1, unc-75, fbxb-43, paqr-2, ceh-32, igcm-4, fbxl-2, D2023.1, tag-342, col-168

Genes expressed here: enriched, WBPaper00061651; WBPaper00065841 (74):
- dgk-5 (Diacylglycerol kinase;Putative diacylglycerol kinase K06A1.6)
- nssp-87 (Neuropeptide-Like Protein)
- flp-4 (FMRF-Like Peptide)
- T27A10.2 (uncharacterized protein)
- ncx-4 (Sodium/calcium exchanger membrane region domain-containing protein)
- nssp-80 (Neuropeptide-Like Protein)
- nhr-6 (Nuclear hormone receptor family member nhr-6)
- jip-1 (JNK-interacting protein 1;PID domain-containing protein)
- dmsr-7 (G-protein coupled receptors family 1 profile domain-containing protein)
- tyra-2 (Tyramine receptor tyra-2)
- nlp-53 (Neuropeptide-Like Protein)
- nssp-2 (DUF148 domain-containing protein)
- flp-11 (SPLDEEDFAPESPLQ-amide)
- srw-35 (G-protein coupled receptors family 1 profile domain-containing protein)
- Y48C3A.5 (Serine-rich adhesin for platelets;uncharacterized protein)
- Y102A11A.9 (HALZ domain-containing protein;Lebercilin domain-containing protein)
- nssp-91 (Neuropeptide-Like Protein)
- glb-11 (GLoBin related)
- F10G2.7 (DUF1248 domain-containing protein)
- nssp-29 (Toxin)
- F54F11.1 (SGNH_hydro domain-containing protein)
- F08F1.4 (C6 domain-containing protein)
- K07C10.3 (ncRNA)
- T10G3.8 (Cyclin-dependent kinase inhibitor)
- glb-23 (Globin domain-containing protein)
- twk-43 (Potassium channel domain-containing protein)
- nlp-55 (Neuropeptide-Like Protein)
- glb-24 (Globin domain-containing protein)
- nssp-18 (U-scoloptoxin(04)-)
- C15C7.4 (Activin_recp domain-containing protein)
- twk-3 (Potassium channel domain-containing protein)
- mec-7 (Tubulin beta-1 chain)
- hot-6 (Protein quiver)
- droe-4 (dietary restriction over expressed)
- F07A5.4 (Olfactomedin-like domain-containing protein)
- M01H9.4 (Mediator of RNA polymerase II transcription subunit 7)
- ssr-2 (Sperm-Specific family, class R)
- nlp-52 (Neuropeptide-Like Protein)
- nkat-1 (Aminotransferase class I/classII large domain-containing protein)
- ZC581.3 (CPG4 domain-containing protein)
- T19C3.3 (uncharacterized protein)
- AH9.6 (uncharacterized protein)
- bbln-1 (Bublin coiled-coil protein)
- nlp-80 (Neuropeptide-Like Protein)
- unc-104 (Kinesin-like protein unc-104)
- flp-7 (TPMQRSSMVRF-amide 2)
- nas-20 (Zinc metalloproteinase nas-20)
- ins-18 (INSulin related)
- F36H9.7 (UPAR/Ly6 domain-containing protein)
- nlp-10 (Neuropeptide-Like Protein)
- arrd-17 (Arrestin domain-containing protein 17)
- flp-27 (EASAFGDIIGELKGKGLGGRMRF-amide)
- W05E10.5 (GATA zinc finger domain-containing protein 14-like)
- F58H1.7 (Prohormone-4)
- acr-21 (AcetylCholine Receptor)
- exc-9 (Cysteine-rich protein 1)
- C05D9.7 (uncharacterized protein)
- ZK54.3 (MFS transporter)
- nssp-41 (MS Related Protein)
- klp-4 (Kinesin motor domain-containing protein)
- F22H10.3 (Spore coat protein)
- zig-4 (Zwei Ig domain protein zig-4)
- nssp-14 (uncharacterized protein)
- M03F8.6 (Neur_chan_LBD domain-containing protein)
- F45H10.5 (uncharacterized protein)
- flp-14 (KHEYLRF-amide 4)
- tbx-2 (T-box protein 2)
- dhhc-3 (Palmitoyltransferase)
- pdf-2 (Pigment dispersing factor homolog pdf-2)
- Y55B1BR.6 (Ovule protein)
- nlp-13 (Neuropeptide-Like Protein)
- flp-16 (GQTFVRF-amide)
- nssp-37 (Neuropeptide-Like Protein)
- C34D1.4 (Alpha/beta hydrolase)

Genes expressed here: enriched, WBPaper00061651 (72):
istr-1, R09A8.5, T19D12.6, srlf-31, unc-108, slc-17.1, F19C7.8, tos-1, sbt-1, C30A5.16, cnb-1, unc-69, F47D12.3, unc-94, ldh-1, clp-4, cap-1, rskn-1, Y43F8B.2, unc-68, atic-1, M04B2.7, ftt-2, linc-7, tba-1,
gpc-2, nra-1, unc-115, M01H9.3, F56D6.16, xbp-1, ric-4, tmem-184, dap-1, F19B10.13, nssp-23, cct-5, chdp-1, zyx-1, cmd-1, rps-29, F54G2.1, mdt-26, dpsm-1, cdka-1, pct-1, ubh-1, F15G9.1, C53C7.5, akap-1,
cysl-1, glb-20, unc-76, gdi-1, T04C9.1, mob-3, egl-3, mpk-1, snt-3, DH11.5, F07H5.3, hsp-4, flp-26, drn-1, miz-1, ZK380.6, saeg-1, F39H12.3, Y116F11A.6, pyk-1, E02A10.3, ida-1

Genes expressed here: enriched, WBPaper00065841 (107):
itm-2, abts-2, acr-16, C05A9.2, npr-8, F22B8.2, cng-2, F11D11.15, nlp-69, odr-3, rnp-9, npr-45, bath-37, linc-82, srt-10, C18D1.2, Y82E9BR.1, C09E7.10, D1022.2, lgc-10, C34F6.11, cmk-1, ZK863.1, C16D9.5, ddo-3,
ocr-1, dop-1, T21C9.11, W02B3.4, npr-27, Y18D10A.2, srb-15, bam-2, frpr-13, pxn-1, lgc-53, daf-8, K02E10.7, srv-2, pqn-10, aptf-1, snt-2, ncs-3, F13H6.5, ddn-2, scd-2, C26B2.2, C26D10.6, kqt-3, cdkl-1,
gnrr-5, frpr-10, fmi-1, glb-16, npr-17, eva-1, nmat-1, F42A9.18, R09H10.3, Y43C5A.2, tbc-18, lge-1, clec-221, str-240, sro-1, C07A4.2, zig-3, col-55, rga-6, twk-14, R11F4.2, C37C3.11, bus-28, hot-4, ncs-4,
nspg-4, F38B6.2, sre-6, npr-12, F27B3.6, H10D18.6, F57H12.5, mgl-2, Y47A7.2, Y38A10A.2, npr-1, sel-8, K07G5.4, F17H10.2, npr-11, sra-37, maf-1, mtd-1, T02C1.2, gcy-35, spig-6, twk-10, nas-21, H09F14.1, cwn-1,
C50D2.6, ZK816.1, aat-6, lgc-40, elo-9, Y71H2AL.2, nssp-73
